Organism: Homo sapiens
Source: Enrichr library Enrichr Users Contributed Lists 2020
Set type: gene lists contributed by users
Resource: https://maayanlab.cloud/Enrichr

Genes (46):
- AIFM2 (AIF family member 2, ferroptosis suppressor)
- AKT1S1 (AKT1 substrate 1)
- ATP13A1 (ATPase 13A1)
- ATRN (attractin)
- AUP1 (AUP1 lipid droplet regulating VLDL assembly factor)
- BLOC1S6 (biogenesis of lysosomal organelles complex 1 subunit 6)
- BRCC3 (BRCA1/BRCA2-containing complex subunit 3)
- DCUN1D5 (defective in cullin neddylation 1 domain containing 5)
- DNAJC17 (DnaJ heat shock protein family (Hsp40) member C17)
- DNAJC2 (DnaJ heat shock protein family (Hsp40) member C2)
- DNASE2 (deoxyribonuclease 2, lysosomal)
- DPP7 (dipeptidyl peptidase 7)
- ECSIT (ECSIT signaling integrator)
- EIF2AK4 (eukaryotic translation initiation factor 2 alpha kinase 4)
- ELP2 (elongator acetyltransferase complex subunit 2)
- GPAA1 (glycosylphosphatidylinositol anchor attachment 1)
- HELLS (helicase, lymphoid specific)
- HS1BP3 (HCLS1 binding protein 3)
- HTATSF1 (HIV-1 Tat specific factor 1)
- IFT20 (intraflagellar transport 20)
- IKBKG (inhibitor of nuclear factor kappa B kinase regulatory subunit gamma)
- ITM2C (integral membrane protein 2C)
- LAMB2 (laminin subunit beta 2)
- LAMB3 (laminin subunit beta 3)
- LDLR (low density lipoprotein receptor)
- LIPA (lipase A, lysosomal acid type)
- LPCAT4 (lysophosphatidylcholine acyltransferase 4)
- MIS18A (MIS18 kinetochore protein A)
- MOCOS (molybdenum cofactor sulfurase)
- MTX3 (metaxin 3)
- NBAS (NBAS subunit of NRZ tethering complex)
- PAM (peptidylglycine alpha-amidating monooxygenase)
- PKN2 (protein kinase N2)
- PPM1F (protein phosphatase, Mg2+/Mn2+ dependent 1F)
- RBCK1 (RANBP2-type and C3HC4-type zinc finger containing 1)
- RGS10 (regulator of G protein signaling 10)
- SCARB1 (scavenger receptor class B member 1)
- SEC61B (SEC61 translocon subunit beta)
- SEMA3C (semaphorin 3C)
- SLAIN2 (SLAIN family member 2)
- TAF8 (TATA-box binding protein associated factor 8)
- TFPI (tissue factor pathway inhibitor)
- TOMM20 (translocase of outer mitochondrial membrane 20)
- TRMT11 (tRNA methyltransferase 11)
- UBE2L6 (ubiquitin conjugating enzyme E2 L6)
- YARS2 (tyrosyl-tRNA synthetase 2)

Gene set: DU145-DIGEsamples-wt vs CIA-CIC
